Disease: trachoma
Species: Danio rerio
Database: Alliance of Genome Resources disease annotations
Description: A commensal bacterial infectious disease that results in infection located in eye, has material basis in Chlamydia trachomatis (A, B, Ba and C serovars), which is transmitted by contact with eye discharge from the infected person and transmitted by congenital method. The infection causes eyelid to turn inward which makes eyelashes to scratch the cornea.
Identifier: DOID:11265
Synonyms: active stage trachoma; Egyptian ophthalmia; trachoma dubium; trachomas
Parent terms: is a commensal bacterial infectious disease; is a corneal disease; is a chlamydia; is a bacterial conjunctivitis
Evidence codes: IEA electronic annotation

Associated genes (18):
- col1a1a (collagen, type I, alpha 1a): marker via orthology, IEA based on COL1A1 (Hsa)
- col1a1b (collagen, type I, alpha 1b): marker via orthology, IEA based on COL1A1 (Hsa)
- cxcl8a (C-X-C motif chemokine ligand 8a): implicated via orthology, IEA based on CXCL8 (Hsa)
- cxcl8b.1 (C-X-C motif chemokine ligand 8b, tandem duplicate 1): implicated via orthology, IEA based on CXCL8 (Hsa)
- cxcl8b.3 (C-X-C motif chemokine ligand 8b, tandem duplicate 3): implicated via orthology, IEA based on CXCL8 (Hsa)
- il10 (interleukin 10): implicated via orthology, IEA based on IL10 (Hsa) | marker via orthology, IEA based on IL10 (Hsa)
- il17a/f1 (interleukin 17a/f1): marker via orthology, IEA based on IL17A (Hsa)
- il17a/f3 (interleukin 17a/f3): marker via orthology, IEA based on IL17A (Hsa)
- mhc1uba (major histocompatibility complex class I UBA): implicated via orthology, IEA based on HLA-B (Hsa)
- mhc1uma (major histocompatibility complex class I UMA): implicated via orthology, IEA based on HLA-B (Hsa)
- mhc1zba (major histocompatibility complex class I ZBA): implicated via orthology, IEA based on HLA-B (Hsa)
- mhc1zca (major histocompatibility complex class I ZCA): implicated via orthology, IEA based on HLA-B (Hsa)
- mhc1zda (major histocompatibility complex class I ZDA): implicated via orthology, IEA based on HLA-B (Hsa)
- mhc1zea (major histocompatibility complex class I ZEA): implicated via orthology, IEA based on HLA-B (Hsa)
- mhc1zfa (major histocompatibility complex class I ZFA): implicated via orthology, IEA based on HLA-B (Hsa)
- mhc1zja (major histocompatibility complex class I ZJA): implicated via orthology, IEA based on HLA-B (Hsa)
- tnfa (tumor necrosis factor a (TNF superfamily, member 2)): implicated via orthology, IEA based on TNF (Hsa)
- tnfb (tumor necrosis factor b (TNF superfamily, member 2)): implicated via orthology, IEA based on TNF (Hsa)
